microRNA set: Lemierre's syndrome
Species: Mus musculus
Database: miEAA, MNDR mature

microRNAs (1):
mmu-miR-146a-5p
